Organism: Homo sapiens
Source: ChEA3 tissue library, adipose
Content: genes co-expressed with the factor in samples of this tissue

Co-expressed genes (300):
ZNF556, SFTPB, CFAP92, CFAP54, SLC26A8, HHLA1, CYSLTR1, PCDH11Y, HRG, HHLA2, ABHD12B, LRRK1, GABRP, SLC44A3-AS1, MAST1, RP11-566K19.12, SCGB3A2, C4orf36, SULT1B1, FAR2P1, TMEM182, CRX, ORC4, MOBP, MTCO1P1,
ASTN2, UTS2B, PTGES3L, SLC28A2, ZNF774, REXO1L1P, RP11-153M7.3, GSG1, ACBD7, DAND5, FSIP2, AC110926.4, TBC1D8B, CA5A, MAS1, MORC4, SPC25, ATP9B, PCSK5, HMGB1P39, RP5-1000K24.2, TMEM45A, KPNA5, RIMS2, RHBG,
HAMP, HAP1, PCDH11X, OPHN1, ZNF716, AL356289.1, HERC2P8, CFAP74, PACRGL, RP11-624J6.2, MROH7, HERC2P5, SLC35E3, CALB1, LRTOMT, ADAMTSL3, C13orf42, FUT3, SVOP, FTO, SLCO1A2, BCL2L15, RP11-240B13.2, ITIH6, DCDC1,
SLC13A5, GPR82, NADSYN1, POU2AF1, XKR9, ZNF554, ZNF620, TMEM212, ATXN3, RASEF, CCDC150, BLOC1S6, SGSM1, OR4A14P, NOS1, GABRB2, ADAM3A, P2RX5-TAX1BP3, SH2D3A, CHRNB4, TSPAN10, SULT2A1, PRR19, TERB1, L2HGDH,
AGBL4, STRC, MUC17, RP11-231P20.2, RP11-153I24.5, ZNF793, MAB21L3, TCF23, MDS2, CHST9, BCL2L14, MIPOL1, SLC9A4, IZUMO2, OR7E94P, CEACAM22P, CTB-134H23.3, RPS6P20, AL354828.1, OR7D2, OLA1P3, ZKSCAN3, SLC19A4P, CYP4F8, LDHBP1,
MCF2L2, AL023806.1, GNRHR2, VSIG1, ZNF665, CYP8B1, FRK, GOLGA6L1, RNFT2, RP11-526A4.1, KLF2P4, SLC27A5, LYPD5, PGM5P2, NIBAN3, CASP14, DPYSL5, PARP15, NOS2P3, IYD, RSPH10B2, HELB, CDHR4, KCNA7, MTND5P19,
AL354828.2, FAM227A, HTR1D, MAP3K15, SPIRE2, MTND5P32, OPRD1, C12orf76, RPL39L, RP1L1, DSG3, SRRM1P3, SCN2B, MRPS17P1, IDO2, RP11-331G2.6, ELOCP33, ANKRD36BP2, SKINT1L, CYP2B6, IGHVII-30-43, KIAA1328, SV2C, AC009299.4, GNG4,
TMEM52B, NEDD4, AP005901.1, CFAP97D1, LRRD1, ZNF519, PTCHD1, CLNK, CATSPERG, HYDIN, LRRC57, PLEKHS1, ANKRD62, GOLGA6L7, C2CD3, DNAAF4, NCMAP, CTC-539A10.7, AGBL1, EBPL, SLC5A5, TLCD3B, ELMOD1, RP11-382D8.5, LMX1B,
ADAM29, CTD-2311M21.2, KIF6, SLC6A20, B3GALT5, CCDC27, PDE4C, FAM228B, NR1I3, E2F3P2, PRR23B, ZNF713, ADGRF1, RP11-586D19.1, MUCL3, CACNG8, ADGRG4, FAM221B, MTND5P35, RPAP2, RP11-1217F2.9, PCDHA9, PSG2, ORC6, KLK10,
MORN3, STAC2, UNC80, CTD-2521M24.4, UGT3A1, GPX5, MED15P9, FAM241A, UPB1, RP11-169L17.3, COX6B2, DAO, PRR27, ST8SIA5, RP4-701O16.5, C2orf81, AC012513.4, STMND1, AC111200.2, GABRQ, STK33, TNFRSF9, KLHL33, DMP1, WFDC1,
ZC3H12D, TUBB4A, MTCO1P25, KCNJ6, POU6F2, VWA3B, MTND5P12, PLEKHD1, FBXL18, TNR, SSX4, SSX4B, ZNF365, MGAT4C, RP11-809N15.3, KCNK10, LIN28A, ERVW-2, GPR12, TMEM116, PEX26, CCDC125, ZNF490, RP11-570L14.1, TDRD12,
RP11-208P4.1, MPIG6B, GYG2P1, EYA3, GOLGA6L6, FUT9, SPATA31A7, TMPRSS11BNL, C5AR2, POU5F1, MS4A18, SLC12A3, MUC7, GABRB3, ZC3H11D, MTND2P12, RP11-58E21.1, LPAL2, NPAP1P4, HYKK, RP11-432M8.5, AC105339.1, ASMT, WDR87, CDC20B

Transcription factor: MYT1L (myelin transcription factor 1 like)
